# reduction of food intake in response to dietary excess

Organism: Mus musculus
Source: Gene Ontology annotations
Aspect: biological process
Evidence codes: IBA biological aspect of ancestor; IDA direct assay; IEA electronic annotation; IMP mutant phenotype; ISO sequence orthology; ISS sequence or structural similarity

An eating behavior process whereby detection of a dietary excess results in a decrease in intake of nutrients.

Genes annotated directly (11):
- Fabp1 (fatty acid binding protein 1, liver): acts upstream of or within, IMP PMID:22327204
- Cckar (cholecystokinin A receptor): involved in, ISO
- Gdf15 (growth differentiation factor 15): involved in, IMP PMID:23468844; IDA PMID:28846097; IDA PMID:29046435; ISS; 3 more
- C1qtnf4 (C1q and tumor necrosis factor related protein 4): acts upstream of or within, IDA PMID:31917347
- Cntn2 (contactin 2): involved in, IMP PMID:22752552
- Rmi1 (RecQ mediated genome instability 1): acts upstream of or within, IMP PMID:20050919
- Gfral (GDNF family receptor alpha like): involved in, IDA PMID:28846097; IMP PMID:28846098; IMP PMID:28846099; IMP PMID:28953886
- Prlh (prolactin releasing hormone): acts upstream of or within, ISO PMID:19033670
- Col6a1 (collagen, type VI, alpha 1): acts upstream of or within, IMP PMID:19114551
- Nmur2 (neuromedin U receptor 2): acts upstream of or within, IMP PMID:17030627
- Guca2b (guanylate cyclase activator 2b): involved in, IMP PMID:24898144

Identifier: GO:0002023
Parent terms: is a eating behavior; part of response to dietary excess
